DNA [cytosine-5]-methyltransferase 1 (DNMT1)
Therapeutic Target Database, clinical trial target

Gene: DNMT1
Synonyms: MCMT; M.HsaI; Dnmt1; DNMT; DNA methyltransferase HsaI; DNA MTase HsaI; DNA (cytosine5)methyltransferase 1; DNA (cytosine-5)-methyltransferase 1; CXXCtype zinc finger protein 9; CXXC9; CXXC-type zinc finger protein 9; AIM
Class: Methyltransferase
EC number: EC 2.1.1.37
Function: Preferentially methylates hemimethylated DNA. Associates with DNA replication sites in S phase maintaining the methylation pattern in the newly synthesized strand, that is essential for epigenetic inheritance. Associates with chromatin during G2 and M phases to maintain DNA methylation independently of replication. It is responsible for maintaining methylation patterns established in development. DNA methylation is coordinated with methylation of histones. Mediates transcriptional repression by direct binding to HDAC2. In association with DNMT3B and via the recruitment of CTCFL/BORIS, involved in activation of BAG1 gene expression by modulating dimethylation of promoter histone H3 at H3K4 and H3K9. Probably forms a corepressor complex required for activated KRAS-mediated promoter hypermethylation and transcriptional silencing of tumor suppressor genes (TSGs) or other tumor-related genes in colorectal cancer (CRC) cells. Also required to maintain a transcriptionally repressive state of genes in undifferentiated embryonic stem cells (ESCs). Associates at promoter regions of tumor suppressor genes (TSGs) leading to their gene silencing. Promotes tumor growth. Methylates CpG residues.

Drugs by highest clinical status
Phase 3: SGI110 (modulator); Guadecitabine (inhibitor); CC-486 (inhibitor); S-110 (inhibitor)
Phase 2: Palifosfamide (inhibitor); RX-3117 (inhibitor); Antroquinonol (inhibitor)
Phase 1: GSK4172239
Patented: PMID27376512-Compound-miR-155-5p (inhibitor); PMID27376512-Compound-Table1Example11 (inhibitor); PMID27376512-Compound-Table1Example16 (inhibitor); PMID27376512-Compound-Table1Example5 (inhibitor); PMID27376512-Compound-asCEBP-2HPE (inhibitor); PMID27376512-Compound-asCEBP-1 (inhibitor); PMID27376512-Compound-Table1Example4 (inhibitor); PMID27376512-Compound-asCEBP-2 (inhibitor); PMID27376512-Compound-asCEBP-1HPE (inhibitor); PMID27376512-Compound-Table1Example8 (inhibitor); PMID27376512-Compound-MTC-433 (inhibitor); PMID27376512-Compound-Table1Example30 (inhibitor); PMID27376512-Compound-MTC-424 (inhibitor); PMID27376512-Compound-MTC-427 (inhibitor); PMID27376512-Compound-MTC-422  (inhibitor); PMID27376512-Compound-MTC-423 (inhibitor)
Investigative: PMX-700 (modulator); XB-05 (inhibitor); CP-4200 (inhibitor)
